# ZNF783 (zinc finger protein 783)

Organism: Homo sapiens
Source: ChEA3 tissue library, other lower GI
Content: genes co-expressed with the factor in samples of this tissue

Co-expressed genes (300):
SRRM2, MATCAP1, ACIN1, INTS3, CCNL2, ZNF862, SLC35E2B, WDR6, MAP3K12, STK36, NPIPA1, GABBR1, PIGG, SNRNP70, NFE2L1, ZNF512B, ATXN1L, MAST2, FAM156A, SIN3B, SYNGAP1, WASH5P, KDM5C, PLCG1, LENG8,
CALCOCO1, PAN2, AKAP8L, DDX39B, STX16, TTLL3, KAT2A, CTTN, TSPAN17, NRBP2, DDX42, GORASP1, CALML6, CDK5RAP3, MLLT6, SEC24C, LAMB1, GOLGA8A, CICP3, TUBGCP6, HERC2P2, INPP5E, RP11-434D2.10, AC138969.4, RANBP10,
CCDC57, STIM1, SUGP2, NXF1, ADAM33, DCAF8, INPPL1, FAM86MP, SRPRA, CHTF8, COPG1, RP11-274B21.4, USP19, CRAMP1, ABCC5, TPD52L2, CPSF7, MAU2, KDM2A, NIBAN2, CNOT12, FAM219B, RP1-300I2.2, HMGXB3, TBC1D16,
KHNYN, MAPK8IP3, CCAR2, SOX13, STAT2, TRPC4AP, RP11-735A19.3, ARHGEF1, UBE2Z, NISCH, TNPO2, UBA1, CTDSP2, MBTPS1, SNX1, KB-1269D1.8, ZNF740, NEK9, SUN1, RP11-242D8.3, CLK2, SGSM2, MAN2C1, RP11-22B23.2, TAOK2,
GOLGA2P3Y, CELSR1, POLG, MTA2, TBC1D9B, AL513122.1, BSDC1, EWSR1, SLC39A7, ATG16L2, TBC1D3P5, PARP6, RP11-1212A22.4, SEC14L1, GARIN1A, VPS39, GCN1, COG4, ANAPC2, ARHGEF17, GGA3, PBX2, PNPLA7, PHF12, RUSF1,
DIDO1, TSPOAP1, MAVS, PHLDB1, HNRNPL, PHC1, DLG5, CHD3, SULF2, CS, HNRNPUL2-BSCL2, U2AF2, EEF2, ASXL1, EZH1, UBE2CP2, USP22, NUP188, ADCY7, RAF1, TBCD, RXRB, CUL7, ZNF263, IKBKB,
ZNF384, QRICH1, ERGIC1, DLST, AC096582.9, MOAP1, TAF1C, LDB1, PKD1P1, NCOA5, CMTR1, TAF15, GANAB, PRRC2B, LSS, CASC3, GTPBP2, ACCS, STAT6, NSUN5P1, WDR82, NBEAL2, ADPGK, COL7A1, PCNX3,
HECTD4, ATXN2L, CELF1, KANSL3, ADCY3, DDX23, SMG5, SF1, NUMA1, PTX4, BCL2L2, DENND4B, CDC42SE1, CTC-435M10.3, H6PD, ZC3H7B, TMEM43, RPL23AP42, TRAK1, SLC6A6, CICP14, TAP2, AC093162.5, ISY1-RAB43, CNDP2,
CILP, CYFIP1, QSOX2, EIF4G1, PAPLN, STK25, MCM3AP, HGSNAT, PTPRS, TSC2, OR7E154P, BTN2A1, ASAP3, SENP3, CDK9, AHSA2P, RP11-45M22.4, VPS26B, PLXND1, GPR107, EIF4EBP1P1, EVL, TMEM278, HNRNPF, PRDX2P4,
EIF2AK1, ADD1, RSAD1, KMT2D, FLII, ECHDC2, WDR27, RPN2, ANKRD52, CAPN2, MBD1, RP11-958N24.1, RP11-344N17.15, KCTD15, ZDHHC5, FAM90A20, APH1A, MCCC2, DHX38, TATDN2, PDIA6, TRBJ1-6, CAP1, POFUT2, PKD1P6,
LRIG1, PITRM1, TENT4A, TMSB4X, ATG16L1, HDLBP, RP11-666O2.4, ACAP3, TLR9, JMJD7-PLA2G4B, AC009336.19, SLC25A28, PEX5, SPARC, PRRC2A, NSUN2, ILF3, MMS19, DDX11, PITPNM2, APCDD1, SENP3-EIF4A1, MTMR3, TUB, USP21,
LARP1, KSR1, AKAP17A, RPL3, YWHAH, FTLP12, PRPF8, ACLY, SEC16A, RTEL1, MKRN1, CLSTN3, PKD1, ZMIZ1, MYO19, RP11-271K11.1, RPL4, EP400, PPAN-P2RY11, DCAF5, IGLV5-52, BRD2, ARHGEF7, KMT5A, DNAAF9
